Gene set: PMC10020235-Table 2.xlsx-Sheet1-GSE6566 STRONG VS WEAK DC STIMULATED CD4 TCELL UP
Species: Homo sapiens
Database: Enrichr library Rummagene signatures
Study: PMC10020235, GSE6566
Set type: gene sets mined from supplementary tables of open-access papers
Resource: https://rummagene.com/

Labelled up (172):
CXCL13, TRAF4, MAB21L4, DCDC2B, UBB, ADGRF1, PAH, CSMD3, OSBP2, FAM47B, BHLHE40, IL2RA, EEIG2, PI4K2B, SSH3, CXCL2, HAS3, CXCL3, SAMD5, CKB, PCSK2, SBSN, ISG20, CHID1, LAMP3,
GPI, ARRDC4, AKR1C1, LCN12, DHCR24, SPOCK3, SLC46A1, ZCCHC2, RANGAP1, ARMH1, SCN7A, HK2, HBD, TCOF1, OAS3, BPI, PDCL2, BCL2L14, ZG16, HILPDA, SDK2, ADRA2A, ADAMTS19, USP18, CYP2S1,
SPINK5, STAR, PTPN3, SYNGR1, RCC2, DHCR7, RTN4RL1, NFIL3, SLITRK5, H2BC13, ATL1, BLM, PRG3, OAS2, LTK, AKR1C3, CBLN1, PDE9A, VEPH1, IRF2BP1, JAK2, UBQLNL, SRSF10, HACL2, KIRREL1,
SYT1, CD209, MVD, RHEBL1, STEAP1, BRINP2, FKBP4, RIMS4, PHRF1, CCR9, F13B, MYO1D, PCDH18, PAPPA2, ATP1A4, FAM47DP, USP37, MEFV, DDAH1, CSTL1, RBM47, GAS2L3, RECQL4, KITLG, EPOP,
MX2, PLA2G7, KCNJ13, AKR1C4, ITPRIPL1, FOXC1, LPO, IL5, HHIP, RANBP3L, PLAC1, LONP1, PTGFRN, NR4A1, TESC, PFKP, RANBP17, GSS, ZNF667, HBB, FEZ1, PPFIA4, CNTN4, IL12RB2, LDLR,
FAM47A, KANK4, PGP, FAM162B, AKR1C2, FAM47C, IGF2BP1, NPNT, TMEM213, CRISP1, CABS1, IL1R2, PLCB4, MX1, MICALL2, VPREB1, EPB41L4B, MYO5B, SPX, OR10H4, COPG2, ZBTB32, SERPINF1, BATF, SHISA7,
XRCC2, FHL5, NPM3, NEUROD6, OR10H3, CABYR, CD276, FKBP7, KLF5, HSP90B2P, NMI, ULK2, TAP1, MAST2, ERLN, CXCL1, PYGL, USP41P, ALG14, HSP90B1, POU4F2, STEAP1B
